Organism: Rattus norvegicus
Source: Gene Ontology annotations
Aspect: molecular function
Evidence codes: IBA biological aspect of ancestor; IDA direct assay; IEA electronic annotation; ISO sequence orthology

Genes annotated directly (7):
- Pik3ca: enables, IBA
- Pik3c2b: enables, IEA; IBA; ISO
- Pik3c2g: enables, IDA PMID:9516481; IEA; IBA; ISO
- Pik3cd: enables, IBA
- Pik3cb: enables, IBA
- Pik3cg: enables, ISO
- Pik3c2a: enables, IEA; IBA; ISO

GO term: 1-phosphatidylinositol-4-phosphate 3-kinase activity
Catalysis of the reaction: a 1-phosphatidyl-1D-myo-inositol 4-phosphate + ATP = a 1-phosphatidyl-1D-myo-inositol 3,4-bisphosphate + ADP + H+.
Identifier: GO:0035005
Synonyms: phosphatidylinositol-4-phosphate 3-kinase activity
Parent terms: is a phosphatidylinositol kinase activity
